Organism: Homo sapiens
Source: miEAA, GO Annotations indirect mature

microRNAs (38):
- hsa-miR-1914-3p
- hsa-miR-320a-3p
- hsa-miR-3184-5p
- hsa-miR-6784-5p
- hsa-miR-520d-5p
- hsa-miR-4655-5p
- hsa-miR-889-3p
- hsa-miR-26b-5p
- hsa-miR-2861
- hsa-miR-1202
- hsa-miR-3065-3p
- hsa-miR-1294
- hsa-miR-6811-3p
- hsa-miR-181d-3p
- hsa-miR-5194
- hsa-miR-3972
- hsa-miR-301a-3p
- hsa-miR-6735-3p
- hsa-miR-4316
- hsa-miR-423-5p
- hsa-miR-6738-5p
- hsa-miR-455-3p
- hsa-miR-1-3p
- hsa-miR-92a-3p
- hsa-miR-3190-3p
- hsa-miR-572
- hsa-miR-6833-5p
- hsa-miR-4745-5p
- hsa-miR-561-3p
- hsa-miR-206
- hsa-miR-510-3p
- hsa-miR-3194-5p
- hsa-miR-7114-5p
- hsa-miR-8066
- hsa-miR-6734-5p
- hsa-miR-613
- hsa-miR-488-3p
- hsa-miR-4481

microRNA set: positive regulation of multicellular organism growth (GO:0040018)
